# cleavage furrow

Organism: Canis lupus familiaris
Source: Gene Ontology annotations
Aspect: cellular component
Evidence codes: IBA biological aspect of ancestor; IEA electronic annotation; ISS sequence or structural similarity

The cleavage furrow is a plasma membrane invagination at the cell division site. The cleavage furrow begins as a shallow groove and eventually deepens to divide the cytoplasm.

Genes annotated directly (10):
- EXOC7 (exocyst complex component 7): is active in, IEA
- PDXP (pyridoxal phosphatase): colocalizes with, IEA
- MASTL (microtubule associated serine/threonine kinase like): located in, ISS
- MYH9 (myosin heavy chain 9): located in, IEA; ISS
- A0A8I3N4J8: is active in, IBA
- RHOA (ras homolog family member A): colocalizes with, ISS | is active in, IBA | located in, ISS; IEA
- DIAPH3 (diaphanous related formin 3): is active in, IEA
- SPIRE2 (spire type actin nucleation factor 2): colocalizes with, IEA
- RAB11A (RAB11A, member RAS oncogene family): located in, ISS; IEA
- RAB21 (RAB21, member RAS oncogene family): located in, ISS; IEA

Genes annotated directly: located in, IEA (24):
- LIMA1 (LIM domain and actin binding 1)
- PSTPIP1 (proline-serine-threonine phosphatase interacting protein 1)
- NDE1 (nudE neurodevelopment protein 1)
- PLCD3 (phospholipase C delta 3)
- PKN2 (protein kinase N2)
- LOC119868838 (septin-2)
- CEP55 (centrosomal protein 55)
- PSD (pleckstrin and Sec7 domain containing)
- MEN1 (menin 1)
- NF2 (NF2, moesin-ezrin-radixin like (MERLIN) tumor suppressor)
- ECT2 (epithelial cell transforming 2)
- SEPTIN7 (septin 7)
- RALA (RAS like proto-oncogene A)
- SSH1 (slingshot protein phosphatase 1)
- HMCN1 (hemicentin 1)
- PPP1CC (protein phosphatase 1 catalytic subunit gamma)
- PKN1 (protein kinase N1)
- FSD1 (fibronectin type III and SPRY domain containing 1)
- HTR3A (5-hydroxytryptamine receptor 3A)
- ZFYVE19 (zinc finger FYVE-type containing 19)
- RHOC (ras homolog family member C)
- SVIL (supervillin)
- PLK4 (polo like kinase 4)
- RHOB (ras homolog family member B)

Genes annotated directly: is active in, IBA | located in, IEA (5):
RAB11FIP3 RACGAP1 MYLK STAMBP RAB11FIP4

Identifier: GO:0032154
Parent terms: is a plasma membrane region; part of cell division site
